ZNF614 (zinc finger protein 614)
Homo sapiens, TransmiR v3, ChIP-seq

Level 1: binding at a predicted promoter (34):
hsa-mir-885 hsa-mir-4793 hsa-mir-4437 hsa-mir-4777 hsa-mir-3184 hsa-mir-3148 hsa-mir-3145 hsa-mir-626 hsa-mir-4440 hsa-mir-4660 hsa-mir-1302-10 hsa-mir-143 hsa-mir-4503 hsa-mir-558 hsa-mir-1301 hsa-mir-2467 hsa-mir-4785 hsa-mir-4441 hsa-mir-564 hsa-mir-1302-3 hsa-mir-12122 hsa-mir-3680-2 hsa-mir-12136 hsa-mir-7704 hsa-mir-3675
hsa-mir-8075 hsa-mir-5696 hsa-mir-7-3 hsa-mir-1296 hsa-mir-145 hsa-mir-647 hsa-mir-6859-2 hsa-mir-4633 hsa-mir-1914

Level 2: binding at a promoter supported by high-throughput data (45):
hsa-mir-6766, hsa-mir-3130-2, hsa-mir-2909, hsa-mir-4723, hsa-mir-4774, hsa-mir-5001, hsa-mir-361, hsa-mir-5094, hsa-mir-5091, hsa-mir-4744, hsa-mir-933, hsa-mir-4438, hsa-mir-586, hsa-mir-6804, hsa-mir-578, hsa-mir-6512, hsa-mir-1287, hsa-mir-4644, hsa-mir-4646, hsa-mir-6803, hsa-mir-4485, hsa-mir-1278, hsa-mir-6862-2, hsa-mir-3680-1, hsa-mir-548o-2,
hsa-mir-6781, hsa-mir-562, hsa-mir-5089, hsa-mir-3146, hsa-mir-4263, hsa-mir-591, hsa-mir-3662, hsa-mir-3115, hsa-mir-4721, hsa-mir-4523, hsa-mir-548ar, hsa-mir-4727, hsa-mir-762, hsa-mir-423, hsa-mir-499a, hsa-mir-6816, hsa-mir-7111, hsa-mir-6859-3, hsa-mir-6802, hsa-mir-5009
